ZNF143 (part 2 of 4)
Homo sapiens, Harmonizome dataset ENCODE Transcription Factor Targets

zinc finger protein 143.  (NCBI Entrez Gene Database, 7702)

Link: http://www.ncbi.nlm.nih.gov/gene/7702
Set type: transcription factor
Association: target gene-transcription factor associations by binding of transcription factor near transcription start site of gene
Measurement: transcription factor DNA-binding by ChIP-seq

Genes, continued:
FBN1, ESYT2, LMBR1L, ARMCX5, PRMT8, EXOSC9, PITRM1, DPYSL3, LGR6, MARCHF10, ITLN2, DOCK5, ATP6V1H, ANKRD13A, FMOD, OVOL2, GRM5, HYPK, ARMC6, KCNF1, RTRAF, AAK1, PNP, LOC284395, PIBF1,
COQ9, EDA, NARF, DCTN3, CHD4, NXPE1, PPFIA3, HPD, BSX, ALOX15P1, OSGIN1, CYTH2, MIR181C, LOC100131289, MIR3155A, CD84, BLMH, MYF6, POMP, MIR3918, IL3RA, MTHFSD, MCOLN1, NUP43, ACTR6,
CDC14B, PIK3R2, CYP27C1, LOC100507600, MIR4536-1, FCHSD2, FAM225B, COMMD2, ALKBH3, DPP3, MCOLN2, AICDA, HDHD5-AS1, PFKM, ARID3B, CHST2, POU3F2, DNTTIP2, FOXN2, ZFTRAF1, SMIM26, FKBP1A, DCAKD, FBLIM1, HNRNPD,
PLAAT3, PMPCA, IFNGR1, PEPD, CPA1, DIPK2A, COL25A1, GDPGP1, POLD4, ASH1L, ENDOD1, MRPS24, CALCR, OPRM1, FSTL4, BRWD1-AS1, PDLIM3, QNG1, CLCF1, LIPA, AVPI1, GRAMD4, NOP56, FAM149B1, EMG1,
DYNLRB1, PID1, PIAS2, OAZ3, NXN, DIPK1A, BACE2, MIR3184, LOC401320, ANAPC4, NCKAP1L, KMT2D, OPRL1, MIR638, MIR20A, LPIN1, MSRA, MINDY3, MBD5, EXOC1, ARHGEF9, ADIPOR2, PILRB, ESS2, ERCC6L,
ORAI3, PLEKHO1, PIN1, MIR1253, FRS3, CIITA, FERD3L, MIR1324, INTS6, LARP7, KIAA0232, KLHDC7A, B4GALT6, CDR2L, CMAHP, M6PR, CELSR1, DNAJB13, CNOT7, CEP350, CARD19, MVB12A, ABHD17C, B3GNT5, KNTC1,
PAK1, DSTYK, MED16, FGF9, BCAS4, LOC100126784, COL4A2, BRMS1, KLF10, ADAMTSL5, PIK3CD, PBK, HADHB, MAP4K1, MARCHF11, CDK5R2, HMG20A, AP1G2, MIF4GD, EPPIN-WFDC6, GUCY2EP, OSBPL7, ERMARD, MRPL40, FLJ33581,
MOSPD2, COQ10B, HSDL1, DNAJC8, MYO18A, CCDC8, FAM53C, PLEKHN1, CHD6, DAW1, GRK6, NFKB2, CDH24, OTX2, CMIP, ERCC8, IL17RA, GNG11, FAM135A, NGFR, CD80, SLX9, CERS2, EPHA6, DCLRE1B,
BTN3A3, GTF2B, C1QTNF1, MIR4276, G0S2, BRIP1, OSBPL5, NSL1, ABHD5, FXN, CCDC68, MYL12B, BASP1, MKS1, MAPRE3, DYRK1A, FMN2, NUDT7, PIERCE1, GAS6, DEFB132, CYREN, INSM1, LINC02694, PREX2,
FNDC1, PCDHGB7, IL17C, CRELD2, GPRIN3, NSMCE3, POGK, GRM1, CHRM1, FAM90A1, CLCN5, CNTN5, DNAJB1, POLR1A, CAMTA1, CTNNA1, FBXO44, EPB41L5, CTNNA3, NME4, HOXC11, CDK2AP2, NEIL1, CA5B, BBS5,
LOC151174, IL6, HSD17B4, DNAJC13, MAP3K10, CRIP1, ALDH7A1, CMTM4, DDX46, KCNQ1DN, MRPL50, DHODH, ATP6AP2, CGAS, CRLF3, CLPTM1, JUND, OSTCP1, FGFBP1, PNMT, COMMD4, MIR4287, CHPF2, KLLN, MICOS10,
MIRLET7A1, GIPC2, ALKBH2, HPCA, ADGRA2, CTBP1-DT, CACNA1C, NR2F2, CNTFR, IHH, PIP5KL1, PIR, GRIPAP1, C11orf65, DUS2, PRMT2IP, LOC100507346, COL19A1, DDX39B, MIR424, NKIRAS1, ARID3A, CLEC12B, LOC439994, HEATR3,
POLK, BCAP29, CCR1, MMADHC, MZB1, FRRS1L, MNX1, NRROS, IVNS1ABP, PLIN4, GGPS1, PPP6R1, GNA11, CYRIB, MIR17HG, APAF1, PRKAR2B, NDUFS8, CENPV, CNNM4, GCHFR, ARFGAP2, FXYD7, NSUN6, LTC4S,
NIPAL3, MEX3A, GCNT2, OTUB1, MRPL49, GOPC, KCNK12, DHTKD1, OR8G2P, BIRC2, IGFBP3, CCND3, KIF3A, MIR378D2, CRB3, IFRD1, BGN, MKLN1, LOC100499484, MATN2, DDX54, POLR3GL, ATRNL1, NKX2-3, PIGH,
CIBAR2, NSD1, NLGN4X, CDRT15P3, HOXB6, LOC339807, GFM2, PHKA2, ARHGAP45, ASB2, CIDEA, ABCD4, LOC286367, ATE1, MTMR9, CHRNB4, PIWIL3, PARPBP, KCNH2, BCL11B, LRTOMT, MAPK6, OSM, MAX, KIAA0586,
MIR484, EEF2K, PJVK, BOK-AS1, EFCAB11, ARL8B, ACTL6A, EIF2B4, ANGPTL2, AVEN, MCF2L, LCA5, INTS15, ADRA1D, FIG4, LRP5, COL4A3, AP1M1, MAP1A, ASAH2B, DLG1, HMGCR, HVCN1, MIR770, POU2F2,
ISCA1, CA12, MIS18BP1, HTR3A, NOL9, PPP1CA, MYOG, ABHD14B, MIR219B, IFNAR1, MIR188, LOC200726, AKAP17A, HSD11B2, NTMT2, LY96, PSMA3-AS1, POMT2, KDM6B, DHX34, NCOA7, ADAT2, CORO7-PAM16, IDUA, DHX29,
CDK5, MIR3196, GPR176, KBTBD8, EXOSC2, H2BC5, PHOSPHO2, CGB2, DIAPH2, DUSP15, KDM7A, ATF6, CCDC140, MIR4531, NT5C, FLVCR1-DT, PMS2P1, ANKRD20A3P, ADAMTS10, MSX1, AKT2, CBLN3, GARRE1, COX18, NDRG1,
ACACA, LRRC56, DLX6, GAB1, MAPK1IP1L, NDUFB10, ESRP1, PIM2, LOC100507373, MTSS2, NFKBIZ, IL36B, KRT20, LRRC8B, MCUB, HTR4, EGR2, FSCN1, IL17RC, HIP1R, HUS1, PDLIM7, ATXN2L, MIR4281, BDNF-AS,
EPHX2, PAX3, FCMR, KIAA1586, NUDT5, ERGIC2, EGR1, AMDHD1, ASCC2, MTMR2, FAM43A, GUCY1A2, ELP4, CLGN, CNTNAP4, GLDN, PLPP7, GABBR2, NIPAL4, PA2G4, PLK4, MCAT, EIF4A1, EFR3A, PHYHD1,
KLF12, MTMR3, HIVEP2, PIK3CD-AS1, SLC9A3-OT1, BBS1, MAL2, BCL6B, MTX3, ACOT11, CHRNA3, CCDC73, ASIC4, GRK5, LRRC8E, PCDHAC1, PARP2, DNAI1, CXXC4, LCP2, ENTPD4, GPR137, DESI2, LOC100133091, FBXO40,
GPATCH3, POLR3C, FLJ45079, HOATZ, BTBD7, NDUFB6, MIR885, CDK13, ATG4A, NCCRP1, GOT1, ID1, MRPL15, GRIA1, MKRN1, LINC00652, KIF12, HS3ST6, KDM4A, EXOSC8, PABPC5, ATXN10, MIR4521, FAM156A, CTDNEP1,
BBIP1, MIR708, MYO19, GADD45A, BANP, CCNI2, LINC01547, KHNYN, MYADM, LCP1, KLHL20, KCNJ8, LAPTM5, VCF2, PEX1, MIGA2, PPP1R3G, CIRBP, IRAG2, PEX7, ARRDC1, MIR4309, LTB4R, MRC2, ADO,
DGCR6, ARHGAP31, NRIP3, MIR4710, FAM3B, ILF2, CDS1, EED, ADCYAP1R1, NTRK1, PHB2, NIPSNAP1, NIPA1, MIR503, HCLS1, ARMC9, MARS2, HOXC13, H2BC9, CCZ1B, MAP10, GDA, MTA2, EDARADD, HNRNPC,
CFAP184, METTL24, GAL3ST2, IQGAP1, LRRC8C-DT, CD82, GPR180, ACYP1, PDZD7, ORMDL2, IRF9, NDUFS5, MORC2-AS1, EPHA1, OGFR, CWF19L2, GAP43, MIR3193, MAN2A1, CAND2, NKG7, NTRK2, KCNJ6, PCDH20, EIF4E2,
CA11, ADAMTSL4, POLG, AGTPBP1, MOCOS, MRPL11, CWC25, C6orf132, LSM14A, NAB1, FOXRED1, DCP2, ADCY4, MIR191, ERICH6, NSRP1, ISG20, FAM24B, PCDH10, C2orf42, MIR4696, PUDP, EPB42, PRKCB, ELAVL2,
C1orf115, BMP3, B3GNT2, MIR548D1, ERP29, ADHFE1, METAP1D, APOC3, FAM110A, ANP32B, FATE1, MIR1229, MGC72080, MAP7D1, GINM1, BCL2L1, OLFM4, OTUD6B, KPNA1, APOC1P1, FDXR, GLOD4, MTIF2, IMMT, GDF5,
INSYN1, NPTX1, ACAD8, HIVEP3, MYH10, GLRA2, PHC1, NMT2, CNP, IL4I1, ALDH1L1, MGAT4B, CNTNAP5, PHF13, LOC283731, MRPL37, CCBE1, ARIH1, ANKRD19P, MIR4519, MRPL3, HIRIP3, CROT, DOC2GP, BLOC1S5-TXNDC5,
ACTR3B, PFKFB2, CTNND1, OXLD1, PRDM6, HEY1, LOC100506368, CPT1A, APOBEC3D, KCTD3, LPGAT1, MIR1226, BAHD1, C2CD4B, GLI2, DPM3, CSNK1G2, FLNB, BIRC6, C1S, PABPC1L, DUS4L, PPP1CC, GCM2, CACNG3,
GNPAT, LINC00323, PLPPR5, HIP1, EIF3M, LIN52, BLOC1S4, CRAMP1, CCDC88B, CHST4, ACIN1, BMPR1B, CLEC4D, DNAJB5, AK9, NEFM, GLRA3, EHD2, PRKG1, PFN3, DOCK4, LOC148709, AGBL4, COPS5, EMX1,
LINC00467, GTF2F1, ATRIP, DPAGT1, DNAJC21, MARCHF4, DUSP19, ASB13, EPHB1, LOC375196, RUMY4, CDH18, BDKRB2, DDA1, EIF2B2, MIR449B, GDPD1, AIRE, METTL17, LOC100129046, EOMES, CLTC, ALG1L1P, CXCL8, ATG4C,
EPSTI1, FOXQ1, GCA, MIR2909, IZUMO4, AMER3, MIR497, PORCN, NSMCE2, BOD1L2, ACAT1, PIK3R4, GPR137B, CCKBR, CCDC40, GHRLOS, NPY5R, TMEM268, ANKRD20A5P, MED12, PLEKHJ1, HEPN1, NUDT13, HAP1, PITPNC1,
HSPBAP1, CFAP77, POU4F3, MYO3B, ABHD4, KCNQ4, HNRNPH3, CCDC116, PRICKLE4, NUDT4, LILRB1, FGF19, PHF8, EXOC6B, ABHD18, ADAMTS17, GRID1, C2orf68, PIN4, BPGM, CCT6A2P, LOC728175, DIPK1C, FBXO36, CAPN15,
TAFA3, BRD4, MDC1, BTN2A3P, PRKCQ, MLPH, TLE5, GBGT1, EML1, CACYBP, CATSPER2P1, FBXO28, CRELD1, FXR1, KRT15, GBP2, HEMK1, CCDC146, EFCAB14, MTF1, MIR21, MAGEE1, MIR141, PFN2, FGFR2,
GALK1, HNRNPUL1, LOC100131496, GRIN2B, HHIPL2, PEF1, APP, OSGEPL1, HPS4, LRPPRC, IKBKE, NUBPL, ODAD3, FNDC3B, MEIOB, DUSP1, CDH15, MYOM3, PRDX6, ALDH4A1, COXFA4L2, CTTNBP2NL, MANSC4, IGF2R, NSMCE4A,
NAT2, DEPDC1B, LOC283922, KY, CSGALNACT2, MAP4, MDH1, FRAT2, LRRC3B, DLX3, CHMP5, BAIAP2L1, H2AC6, IL10, CEP70, MIR219A2, LOC728613, MEST, PRIMA1, NPB, AS3MT, MIR143, CDC14A, CCL5, LGR4,
CBFA2T2, LSM7, AP1AR, BLOC1S5, DAZAP1, EIF1, CAV2, NBN, LRRC46, EDN1, G6PD, HBA2, LRRC42, AHCYL2, ENTPD3-AS1, AGGF1, PLEKHA8P1, DNAH3, CPXM2, MTRFR, MIRLET7I, MNS1, KCNJ12, TIMM29, FUS,
CHD1L, JMY, FBXL4, DHRS1, PPM1J, ENOPH1, CSRP2, LOC100287042, EDN3, PCDHA11, NPY4R, NSDHL, H4C11, HTR6, SGF29, DBNL, APEH, C7orf25, GSDMC, AKAP19, CCT6A, CIMIP6, ALKAL1, OST4, MIR20B,
CEP97, MSX2P1, NR2E1, GCDH, SLC61A1, GAREM2, LIPG, MMP17, EEF1AKMT3, CNN1, FBXO5, COPG1, PNRC1, OCLN, PGLYRP1, MIR1307, LRFN2, OR4K17, HILPDA, CRHBP, MESTIT1, CENPC, AGBL1, FBXO33, CCT2,
LOC645434, EIF3E, FADD, GULP1, ADAM12, NCAPD3, PCNX4, CAHM, C3orf38, LOC100128531, DUOX1, SPMIP4, PCBD1, ACOT1, PCP4, CDX2, NKAP, MGME1, DERA, MPV17L2, LINC00612, ONECUT1, EFHD2, NFIB, HDHD2,
MIR4318, MIR22, LATS1, GPRIN2, POT1, ACER3, FGF11, AMT, PIM3, APEX1, C19orf53, ARHGEF25, LINC00518, AGAP1, LMX1A, GPR156, DEAF1, MIR223, MIR3648-1, C19orf33, NOC2L, FAM120C, MAPT, LOC100287036, CYB561A3,
CCDC28B, FILIP1L, NFAT5, OR13A1, HSPB6, LAMP5, PLCXD1, CASP2, MACROD2-AS1, MRPL23, NHLRC3, FMNL1, HID1, DCDC1, LINC01465, MFSD8, KLK9, FBXW8, NAGPA, MIR4443, CCP110, DOHH, CNN3, MIR4475, ITPR2,
NPHP3-AS1, DNAJC25-GNG10, AGO2, CACNG1, H6PD, FGF16, PDE8B, KCNH7, PLPPR2, H2AX, CRACR2B, PROCR, FLT3LG, AUNIP, EVA1B, DPYSL4, EFR3B, PAGE4, CCRL2, CASC2, ASB8, AARD, ABHD2, CLN6, GPR15,
MORF4L1, IMP3, LOC644961, CAMK2N1, MAP3K14, NECAB1, FEZF1, KATNAL2, MYO1G, KCND1, EPHB3, MPC1, MIR4268, CALML4, MASTL, GCFC2, NEK7, HOXD3, FBXO4, MYO1B, MSLN, GRM8, PCBD2, ADAM17, IQCB1,
FAM111A, FAM171A1, HAND2, HES5, CLK1, OTOP3, CXXC1, DMAP1, ANGPTL6, DAD1, NDUFB8, C1orf54, CHMP4C, PDK1, P2RY8, HTRA1, MYH7B, HMCN1, MIR4697, LCAT, CEP85, PARS2, PHYHIPL, CTSZ, PGP,
SLC66A3, DNAJC4, FUZ, EFCAB13, PI4K2B, KGD4, ERP27, H2AZ1, CPNE1, LOC648987, NEUROG1, CARS2, HIC1, NFYC, PPP5C, COQ10A, NRDC, TMT1A, FOXH1, FOXN4, MARCHF7, HYI, LDOC1, CDC123, MIR320A,
MED29, FAM66B, TMT1B, MIR4784, ADRB2, DEFB1, C3AR1, HEXIM2, HSPA4, CEP192, ICOSLG, HADH, MCUR1, HMGB3P1, HERC2P2, MIR4515, CD300LG, NFKBID, MIR3649, LETMD1, GABPB1, NKX2-4, LOC284648, LMAN2, PLD2,
POMK, DLEU7, DUS1L, BCL2L10, CDADC1, AURKAIP1, ITGBL1, BCL2L2, NOL10, PIK3AP1, ETAA1, JPH1, CLTB, GNG12, EIF4E1B, DPH2, ADAMTS19, CLCN7, ATP12A, ALS2, MYLIP, BTBD17, MSN, LYRM7, KCNH1,
CASTOR2, NGF, KLF16, COPS7B, JDP2, MORN2, EIF4EBP1, CNDP2, LDB1, CCR6, PABPN1, CCL25, GEM, DEXI, JAM2, LATS2, FNDC11, COL26A1, GAD1, DCUN1D1, METTL2A, LOC284294, OMA1, PABPC1, EIF3A,
MIR4729, CPNE3, LRRC4B, MIR3913-2, MIR3613, ELAVL3, MYO1H, BAALC-AS2, HNRNPH1, PDE2A, AVL9, NPAT, GDPD5, BAK1, MYO10, DNAAF11, BIN2, CHST6, CDKN1A, ALOX5, CPNE8, GGCT, CYP2A13, PDXDC1, ELMO1,
CALHM2, GLTPD2, HOXC5, EGLN3, GABRA3, GUSBP4, AQP6, PCDHB17P, BRAT1, HOXA10-HOXA9, C20orf96, KCTD5, ARL6IP6, APCDD1L, F11R, COIL, EPDR1, CYP51A1, FAM241B, AP1G1, IFNB1, ADK, FAM204A, MIR27A, GUCY1B1,
CDC23, LUZP6, NSMF, BEX3, PIH1D2, CTTN, FZD8, CTU1, DLL4, APEX2, KLHL32, NRN1, CFTR, MYEOV, FGF5, C5orf34, GIPR, NOP58, AMN1, CDC37L1, CHP1, ACAA1, ARL1, OXNAD1, MIR181A2HG,
PCGF5, LDB2, ASRGL1, CACNA1G, POLR2J4, COQ5, NOMO2, CCT8, CARD6, GDF6, DLL3, LOC728730, ASXL1, MRPS31, MYOT, CABP1, MIR1258, BPNT1, MRFAP1L1, KIF5A, C18orf32, GPR27, BUD13, AVPR1A, MIR622,
MROH6, FBLL1, LOC100506730, DGCR6L, PPP1CB, GPR61, COMMD3-BMI1, LCE1F, CCNB1, MTNR1B, ARK2N, GALNT2, MBTD1, CLDN6, DNAH8, OBSL1, BRI3BP, ADH5, DTD1, ARAP1, ACAP3, FANCB, ERBIN, HSPB9, DYSF,
ELOVL5, WHRN, ITSN1, EVA1C, NPM3, CCDC18, ACTN1, LINC01621, EIF3D, GPD1L, CDK2, NUDT22, GTPBP1, PLCG1, ACSM4, HDAC11, ALDH1A2, AMMECR1L, FAM124B, LYPD1, IL22RA2, PHOX2A, CFAP90, MIR451B, HIF1A-AS2,
MIR4457, CREB1, E2F4, MB21D2, CTSA, LINC00479, COX7A2L, CADM2, GPC4, NPHP3, GAL, MIR4716, CDH23, NRK, POU2F3, MIR4695, FBXL20, DYNC2LI1, FAM167B, FPGT, OR2A25, CACNG2, HERC1, PDIA5, CDON,
ACADVL, ADAR, MIR24-2, MIR3618, HOXB3, NTSR2, HSPB2, LOC652276, DRD3, MAP7, ITGB1BP2, MLST8, APOBEC3B, DEPP1, BRD10, GID8, DDX17, OR13J1, AGK, BOLL, MOCS1, CEP43, PPP3CA-DT, ADTRP, BOC,
ACER2, BRD9, ELF5, LOC100506804, GPR101, BBS7, MIR3656, DHRS4, CIBAR1, MYDGF, CAPN1, PCDHB7, MAN1A2, GUSBP5, HOMER3, IRF4, NTAN1, DOCK11, DCTN4, FGF23, CLN5, PRDM5, MCM8, CNTNAP2, BBS9,
GHSR, ISOC2, DMAC2, LOC100289230, NDRG3, ARHGEF26-AS1, KDM1B, GRPEL2, PON2, CASR, ABITRAM, OIP5-AS1, CCNDBP1, GPR78, GLRX3, IFT25, NOP53, DPH5, CC2D1A, NAPRT, ETV7, CAD, OSR2, FAM107B, COPS7A,
CDK20, CCDC69, CACNB4, AURKB, MARF1, FGF4, ETV4, GSR, CDK4, ATP2C1, AMBP, CDHR4, FGFBP3, C1QA, YJU2, MIR3646, CASK, AP5S1, HSD17B14, CH25H, MIR4754, PAXBP1-AS1, PPBPP2, DDIT4L, LRTM1,
HYDIN, CSKMT, NELFB, NME7, EGFL7, ECHDC1, CCDC50, ARVCF, LPAR3, PARP3, DUSP8, ISCU, FANCD2, INPP5A, DRC3, KLHL22, ASTE1, EHD3, CAMKV, HTR7, MVK, MEIS3, IPO7, CYP11A1, UQCC6,
ANTXR2, OSTF1, NLN, OLMALINC, ENSA, MIR4664, DKFZP434J0226, LEO1, DOK2, PPARGC1B, JAKMIP1, AZIN1, AKAP11, KCNK15, DNPEP, IL1RAPL1, KLHL17, FAM171B, DRC8, KLHL25, FDXACB1, AFAP1L1, CKAP4, EEFSEC, CYMP,
ACTR1B, DHX15, MBOAT2, BRPF1, EXOSC7, CYB561D2, CCDC144BP, MRGBP, RHEX, RTL8B, PARP15, FAM78B, DTL, ARL2-SNX15, PRDM14, CERCAM, KCNA6, DCBLD2, IFI35, CANX, IL21R, HSPB8, DECR2, LAPTM4A, HOXD1,
MFSD2B, NFRKB, LMTK3, NXNL2, PDZRN4, HOXA4, CYP39A1, MLKL, BNC1, COASY, WASHC2C, DDX59, GFRA4, KCNJ3, CPOX, GLIPR2, MED19, AVIL, MST1R, HABP4, JPH2, LOC727710, LSMEM1, LURAP1, NANP,
IGFLR1, CARINH, DPY19L3, CHST8, LOC388553, ALDOC, MIR4749, ARHGAP5-AS1, CUL4A, CES2, HHEX, NUMBL, RIOX2, HEATR5B, KLHL15, COL8A2, BET1, PKHD1, HROB, B4GALT3, LEKR1, MXD1, LMO1, PPIL4, IL1RAPL2,
CPPED1, PDZD11, CTNS, LOC389033, HCG18, ANKRD63, COMMD3, MED13L, NBR2, ENKD1, GAN, KLHL1, CIMIP5, PGBD1, DSEL, MLLT1, ILF3, SLC71A3P, LACTB2, EAPP, PROSER1, OIP5, EXPH5, NEU3, HSP90B1,
IGSF11, NUDC, CALCRL, AHDC1, MIR574, MIR766, DPF1, GNPNAT1, LINC02210, CCDC93, METAP2, MIR489, CHMP4B, H3-3A, PPFIBP2, C1RL-AS1, MIR4530, KRT16, IFT140, DNMBP, CNKSR3, ENOX1, GTF2H1, ATP5F1A, FEN1,
AFDN, AMZ1, HOXC9, CELF5, HOXB4, TMEM94, CDKN2C, FAM20A, PLS3, EZH1, MICALL2, PPP2R5E, DDX51, ODAD1, COG3, FBXL8, COL1A2, PARP14, HM13, LOC100506207, ARHGEF40, LRRC4C, HSF4, FAM222B, GPR108,
AP2A2, EP300, POLR2G, MYO1F, AGFG1, APOC1, PIDD1, ISLR, H4C8, NKD1, PPFIBP1, ELP3, KRIT1, FGF13, H1-0, MLF2, LOC284865, BDNF, NOLC1, FKBP7, FKBP3, ARL14EP, FBXL22, NPY1R, NPM2,
AFAP1-AS1, LPCAT1, PAX6, PRXL2C, EXO1, GLUD1, HOXA2, NVL, CHCHD7, PCNA, C9orf85, CDC42SE1, PPWD1, CTNND2, CD302, BYSL, GRAMD2B, PPCDC, CTNNB1, ART1, ACBD6, FKBP14, ARRDC4, FAM13A, EHD4,
GTF2H3, BTN3A2, LRRC55, PPOX, PGM2, PIGV, FABP5P3, HEATR1, DNAJC19, MIR602, OSBPL1A, CIMAP2, APOA1, GABRG2, HHAT, DOCK6, GEMIN7, CFAP20DC, DDOST, P2RX6, CYB5D1, ERP44, CLMN, LLGL1, CAP1,
MT1F, ANGPTL8, H4C12, CCDC137, CEACAM6, ORC6, MLF1, ITPKC, E2F6, GXYLT2, LGALSL, MTCH1, IRX6, MAGOHB, GLRB, ANKRD52, PHF20, ADA, C12orf60, ACAD9, HPS1, SLC60A2, GPR148, ATP2C2, PRPF38B,
ARHGEF17, KLHL28, CARMIL1, EEF1A1, APOL2, MIR4712, AFP, PRPF31, LRIF1, AGPAT3, FPGS, EIF4EBP3, MLH3, JUN, MOV10, MIR142, LOC283335, ICAM3, KAT2A, GALNT9, NUDT8, AMPD2, MDFIC, EIF3G, CIDEC,
DDX39A, MS4A1, PET100, MIR4492, MBOAT7, FARSA, LOC440700, POLR1D, DEPDC4, ATOX1, DDX11, CFLAR, ANKRD53, HAUS3, GABRQ, FCRLA, GFOD2, TLNRD1, KCNAB2, ELAVL4, KLHL3, LAMA2, MGARP, CMBL, GPHRA,
LOC286189, AMER1, GPBP1L1, PON3, OC90, KCNN4, COPB2, MYCN, LGALS3BP, PI4KB, KRTCAP2, BBX, ARFIP1, CARM1, FER1L6-AS1, MGC16025, PRKRA, GPR157, GATD1, KCNK5, MDFI, MANEA, LYPD6B, NXT2, OR2C3,
GMPR2, IRGM, BBS4, GJD3, HCK, MFAP3L, NOL4L, MIR4312, CHSY3, PHYKPL, MYLK-AS1, FJX1, GJB3, MT1IP, GPR6, KLK10, CIZ1, EPX, CYP26C1, HMGXB4, FSBP, AKAIN1, LIG1, PCDHB10, MED30,
ALOX12, RIGI, BORCS7-ASMT, LOC100507557, C15orf62, FBXO47, POLR2J3, AKIP1, FZR1, KDM6A, ANKRD33, DACT1, DDX11L2, HMGN3, MIR3125, HEATR5A, GAA, MIR1284, ARNT2, OR4N2, KLHL40, MAP3K11, KRT19, ERVMER34-1, NUP210,
CCDC74A, ACSL5, MIR4522, ADCK5, ARHGAP30, ANKRD54, ARFGAP1, PROC, COX5A, AK8, LMBRD1, ADCK1, HHIP, PIGG, CCDC82, TOGARAM1, ITGB5, IL17RB, E2F2, NDUFB2, CBY3, ANKRD46, BCKDHA, ILDR2, C16orf95,
LNP1, MED18, ANKRD27, C6orf141, C1orf53, ITGA2B, MARK2, FFAR1, CD44, PKHD1L1, PPM1H, C1orf35, ACTL6B, GARIN1A, BTLA, DEF6, CMPK1, GSDME, MYO1A, OSMR, MNDA, IGBP1, MRPL23-AS1, CBX1, FTO,
MICALL1, KDM5C, MKKS, MBD4, COG8, LRRC36, AIP, LRATD2, NCAPG2, C2orf66, MTHFD2L, CHCHD5, MTCH2, CEP19, PRKX, CPVL, ATP1A2, GPR83, DNA2, NUCB1, CYP4V2, EIF3F, FNTA, LOC154761, NENF,
ATP2A3, IL40, COX7C, CD33, NKRF, PNKD, ATP6V0A2, HOTAIRM1, ALDOA, AUH, PRMT7, FABP6, CEP44, D2HGDH, CASKIN2, NUDT17, DLG2, BCLAF1, DNAJC14, ORC2, POPDC1, ADGRB3, COL1A1, GOLM1, ACP3,
PITPNM1, LOC100507577, PDZRN3, GPS2, NDFIP1, IFI27L1, AIG1, CCR9, DNM2, FAF2, FBXW9, CHST7, LOC407835, GTF2IRD2B, DLX4, FRMD6-AS1, PIAS4, LMTK1, ERO1A, P3H3, ARRB1, MIR519B, MDH2, LOC100288748, ATF1,
LUC7L3, KDM5B, CORO2A, EMB, COPRS, LENEP, C8orf82, HUWE1, CENPF, LOC389906, GSE1, GUSBP2, SLIRP-OT1, FAM181B, MIR1243, MBD2, MIR663A, MIER2, ATP8A1, ERICH5, ACOT13, PCDHA1, APOD, GNAL, MEIS1,
NHS, AKAP1, FAM8A1, DGAT1, TENT2, CHST10, CASP9, FEZ1, CCDC87, HSPA1L, BATF2, NOL12, RUMY2, CTBP1, ABRAXAS1, CLIC6, CAMK4, MIR4471, H1-10-AS1, MIS12, FLYWCH2, PELI1, C1R, MATN3, CATSPERT,
LOC654342, MIR3973, CMKLR1, NOTCH2, MME, GRP, ECEL1P2, P2RY1, ACOXL, MIR99B, ANAPC15, ELF4, GADD45GIP1, IL17REL, C17orf107, FAM107A, MIR548J, ATG4B, BHLHE40, MLNR, CRIP3, IL9, PHAX, CEP15, N4BP3,
FOXB2, H3-3B, H2AC17, NIT2, LOC148413, KIAA1958, FSIP2, LAS1L, LOC284798, ANKRD35, LOC100288069, MGMT, GLUD2, ARPP19, CPNE5, POLR2A, GYG1, CTSC, PMPCB, MDM4, GABRE, PRDM1, BTBD16, LIF, LAMC3,
CACNA2D3, ICAM5, IVD, KIFC3, CPSF6, ACVR2B, AKIRIN2, MIR4513, HYAL3, CREG2, ANP32A, ATP6V0C, LINC00426, GLIPR1, GFRA2, OGFOD2, ATXN3, NCKAP5L, SPEN-AS1, MIR146B, MYZAP, AEN, ABCD1, NUP210L, HMGCLL1,
DNAL4, MCTP1, FASN, SLC71A1, ERCC3, ASNSD1, NDUFB5, NWD1, GNG5, LINC00102, BATF, C3orf70, CMC1, MICU2, PLCB4, CYSTM1, OR2T1, DBF4B, PCBP2, COL20A1, LINC02870, ALPK3, CD70, LIPH, EML5,
KSR2, DDX20, GPR88, ITPRIPL1, ARHGAP19-SLIT1, ARMH4, PPIA, NKAIN1, H2AC13, IFI6, DOLK, GRAP2, CFAP299, MIR4733, METTL22, IL7, DNAJC7, LITAF, MIR3687-1, LIMS1, CDX4, BARHL1, LOC100192426, LRRN4, C10orf67,
MARVELD1, MRPL45, DIRC3, GGA3, HPSE2, ANO10, FOXN1, MAPK7, BTBD18, DZIP1, AP3B2, ITGA5, PRLHR, MAGI2, LRRC38, C1orf174, CLDN11, LYPLAL1, HNRNPAB, HBBP1, MARVELD2, NRARP, ADAMTSL2, KCTD13, FMO4,
AGA, BASP1-AS1, EMC4, ERI1, DKKL1, CGRRF1, GTF3C1, DNAJC9-AS1, ARSI, C2orf76, GLIS3, JPT2, BPESC1, FZD1, ARHGAP21, IQGAP3, ATG13, EPAS1, DIAPH1, HAUS1, KIF4A, OTOR, CD74, PIKFYVE, GTPBP4,
AATF, CTBS, CBLN4, LAMA4, CLCN3, MIR1538, PDLIM4, MIR193A, GSTM1, DCTN1, ETV3, MIR19B1, LOC145474, CCDC78, NDUFAF4, ADAMTS16, NPHP3-ACAD11, LOC283856, FGD6, MYO5A, NHP2, COLCA1, NFASC, NMBR, MRTFA,
PPP2R2C, KCTD11, KANSL2, CHCT1, UTP4, LOC644554, PLK1, GPR20, CTIF, ABCA2, PPIEL, KMT2C, ANKRD36, MIR18A, KLHL6, CCAR1, CREB3L1, MIR4285, FAM219B, HIRA, ACTRT3, BRAP, PODXL, MIR4323, CDK11A,
H3C12, DAPL1, MALL, CCDC191, MRPS7, CCDC162P, B4GALT7, ABHD11, GTF2A2, MIR4757, CD8A, GPI, LOC100505478, MAPK8IP3, CAMK1, ACTR2, EBF4, DMRT3, CUTA, NEDD4, KBTBD3, PPP1R2, PDCL2, MAF1, CCDC83,
MRPS35, CD8B, FIBP, POLR2F, OTUB2, PACRG, C15orf40, DTX3L, MAF, EMX2, ARHGAP5, HTR1A, PIP5K1C, NPHP1, NKAPP1, INO80B-WBP1, CLDND2, KLC2, GPATCH2L, PCED1B, KCTD15, NRG2, CMAS, MCM7, CLSTN1,
KIF17, PBX3, FAM86EP, FAM162B, PGM2L1, MIMS1, MAML1, CARF, ABHD14A-ACY1, KXD1, PRDM10, PRKCG, NIBAN3, DGUOK, DCUN1D2, ABCB8, LOC100130987, MCF2L-AS1, FASTKD3, ENTPD3, LAMA5, PLTP, FAM24B-CUZD1, KPNA6, DENR,
BRD3, LOC642361, LYPD3, GEMIN8P4, ALKBH7, MIR3664, GALP, COL24A1, ERGIC1, AGBL2, C4orf33, MIR4721, ASIC1, ARHGEF3, CPT1C, H1-4, CFAP73, MFSD1, NUAK2, GDF15, FAM66C, DEGS2, F5, ADRA2B, DNAJB9,
ICAM4, IL2RG, PAPOLG, DNPH1, MIR4435-2, BRINP1, MYBPHL, FERMT3, MOCS2, DNAJC12, CMTR2, ARFIP2, MAGED1, PRKAB1, OGA, CPLX2, NUP35, CREB5, NKAPD1, EOGT, ITFG2, H4C5, P2RX5, MIR4782, NTF3,
CELF3, CSF1R, FAM53B, SPACA9, NICN1, LOC644145, PLEKHG3, DCAF12, LOC100505795, FIBCD1, ABAT, CLEC7A, NDNF, MRPS34, PLSCR4, FBXO21, LARP1B, C4orf46, PPM1K, MMP28, LRRC57, MIR148A, ADGRD2, PAAF1, LINC01551,
NCAM1, ATPSCKMT, MLEC, KLHL9, MIR3154, PRIM2, PPP1R12B, ACOT12, PRDX2, KPNA2, DCAF5, MIR504, EIF4E, BRF2, ALK, MIR3199-2, CTDP1, ACADS, CPEB1, PCNP, C8orf34, CCNF, MIR23AHG, LRRTM4, PEBP4,
PRKCE, PPIG, HECTD3, OLIG2, DEDD2, CCSER2, GASK1B, GNMT, IDE, RADX, FBXO16, GOLGA8A, MPV17, DEGS1, CREBL2, DZIP1L, ANXA5, MTURN, PACS2, CRYBA4, FUBP3, PANX3, PAPOLA, PASD1, LTBP3,
ABCA5, LDLRAD3, FYB1, BBS10, ERH, HOXA10, ATXN7, CDKAL1, ENTPD5, PARD3B, NSMCE1, KCNA2, CSNK2A2, ADORA2B, CACNA1A, LARP1, MIR3667HG, NKTR, CDV3, GPER1, LHPP, EFNB2, GJB2, PHF5A, BLOC1S6,
CPEB3, ALG2, FANCC, PDCD2, POLR1E, ANKS3, NPBWR1, CTDSPL2, HYAL2, BMPR2, ARMC2, MRPL21, MIR4254, RETREG2, B3GAT1-DT, MIR106A, LOC284632, CFAP52, IMP4, C17orf67, GSN, PET117, ATP6V1G2, POLB, PATZ1,
MRPS18C, BTN2A2, CDC25A, MIR4279, CAPS2, COQ7, CDAN1, NTS, CWC27, LOC400940, MIR561, H2AC20, CCM2, LANCL2, HCST, CDCA8, MBD1, EVX1, CDC42BPB, FOXB1, LRP10, DDX24, MIR618, CD19, ANAPC16,
EBPL, LINC03033, DUSP16, ANO5, LOX, KCNN1, FDFT1, C19orf47, FZD4, PRMT3, H2AC4, LCN2, PPP2R1A, PLEKHA2, ERCC6L2, LOC100129083, NPC1, OCSTAMP, ATP6V1C1, LUC7L2, PIGK, MRPS15, PEX19, PRKCZ, MIR25,
EDN2, FAM241A, PPP1R9A, COX14, CYP7B1, LMO4, DUSP23, FAM120B, EMP2, POLR2B, KIAA1217, ANKRD13C, MPP1, OCA2, CLEC3B, EMP1, AQP2, CXCR5, ITM2A, NUB1, PLD4, ARIH2, CIMAP1B, FLJ42393, FAM81B,
MIR541, MTHFD2, LAMTOR2, PPHLN1, PLXNA3, CROCCP3, MECR, CALU, MIR26A2, EI24, ESCO1, CLASP2, OR4D1, MLXIPL, ATP5PO, ANXA2, MIR4674, CDCA3, GPAT4, FXYD2, COMMD8, CENPL, NUP58, ADAM10, KLF6,
INCA1, NACC1, ARL4A, MIR4677, TRAPPC14, BTG2, ORMDL1, NAPEPLD, DGCR2, IFI30, KLF2, GOLPH3, KCNA3, PLPBP, FAAP100, FOXF1, PEX5, LSM6, CPAMD8, MFNG, KLHDC8B, CDT1, BTC, CYB5D2, MAP3K7,
FHIP1A, EARS2, MRPS6, CNPY3, LOC100129316, PDXK, MET, ATP6V0A1, CA7, LOC100507634, CLASRP, MIR542, LMOD1, NAXD, CCDC196, OPRD1, LOC646938, BRD7, NMNAT1, CLNS1A, FAM76A, ERBB2, IRS2, LACC1, ASAP1
